Organism: Caenorhabditis elegans
Source: WormBase anatomy annotations

Genes expressed here (71):
- ddn-1 (Protein containing ALS2cr12 (ALS2CR12) signature): WBPaper00053550
- npr-1 (Neuropeptide receptor npr-1): WBPaper00005512; WBPaper00033058; WBPaper00050713
- tbb-4 (Tubulin beta-4 chain): WBPaper00036195 | enriched, WBPaper00061340
- lin-11 (Protein lin-11): WBPaper00004906; WBPaper00060123 | enriched, WBPaper00061340
- che-3 (Cytoplasmic dynein 2 heavy chain 1): WBPaper00004136 | enriched, WBPaper00061340
- flp-13 (SPSAVPLIRF-amide): WBPaper00024197; WBPaper00030839; WBPaper00060815
- glb-5 (Globin domain-containing protein): WBPaper00032998
- daf-25 (Dauer abnormal formation protein 25): WBPaper00037836 | enriched, WBPaper00061340
- ida-1 (Receptor-type tyrosine-protein phosphatase-like ida-1): WBPaper00004433
- eppl-1 (Ethanolamine-phosphate phospho-lyase homolog 1): WBPaper00053550
- flp-12 (FMRF-Like Peptide): WBPaper00060815
- sod-5 (Superoxide dismutase): WBPaper00032404
- acr-5 (Acetylcholine receptor subunit alpha-type acr-5): WBPaper00060815
- npr-15 (Neuropeptide receptor 15): WBPaper00040457
- tax-2 (Cyclic nucleotide-binding domain-containing protein): WBPaper00002584
- odr-2 (Homolog of Odr-2 (Two);Protein quiver;Protein sleepless): WBPaper00004498; WBPaper00060815
- gcy-21 (Receptor-type guanylate cyclase gcy-21): WBPaper00027174; WBPaper00060815
- ops-1 (G-protein coupled receptors family 1 profile domain-containing protein): WBPaper00050780
- kvs-1 (BTB domain-containing protein): WBPaper00005801
- ins-1 (Insulin-like peptide INSL5): WBPaper00028757 | enriched, WBPaper00061340
- dmd-9 (DM domain-containing protein): WBPaper00064718
- pnc-1 (nicotinamidase): WBPaper00045161 | enriched, WBPaper00061340
- srx-113 (7TM GPCR serpentine receptor class x (Srx) domain-containing protein): uncertain, WBPaper00060815
- flp-21 (GLGPRPLRF-amide): WBPaper00033058; WBPaper00050713
- odr-8 (Ufm1-specific protease): WBPaper00044965
- clhm-1 (Calcium homeostasis modulator protein): WBPaper00043972
- tax-4 (Cyclic nucleotide-gated channel): WBPaper00002585
- dop-4 (Dopamine receptor 4): WBPaper00026646
- arrd-4 (Arrestin C-terminal-like domain-containing protein): WBPaper00060815; WBPaper00024994 | enriched, WBPaper00061340
- fut-1 (Alpha-(1,3)-fucosyltransferase fut-1): WBPaper00029194
- cng-2 (Cyclic nucleotide-binding domain-containing protein): WBPaper00043992 | enriched, WBPaper00061340
- bra-1 (MYND-type domain-containing protein): WBPaper00004784 | enriched, WBPaper00061340
- lin-41 (Protein lin-41): WBPaper00061922
- osm-3 (Osmotic avoidance abnormal protein 3): WBPaper00002154 | enriched, WBPaper00061340
- osm-9 (Ion transport domain-containing protein): WBPaper00002930
- tyra-2 (Tyramine receptor tyra-2): WBPaper00057066; WBPaper00026606
- eat-4 (Major facilitator superfamily (MFS) profile domain-containing protein;putative vesicular glutamate transporter eat-4): WBPaper00044482; WBPaper00060815
- osm-6 (Intraflagellar transport protein 52 C-terminal domain-containing protein): WBPaper00002980 | enriched, WBPaper00061340
- kin-29 (Serine/threonine-protein kinase kin-29): WBPaper00005098
- mir-234 (ncRNA): WBPaper00056892
- flp-34 (FMRF-Like Peptide): WBPaper00059878
- ncr-1 (NPC intracellular cholesterol transporter 1 homolog 1): WBPaper00024550
- rdl-1 (Rentinal Degeneration 3-Like): WBPaper00053500 | enriched, WBPaper00061340
- che-7 (Innexin): WBPaper00034741 | enriched, WBPaper00061340
- nhr-83 (pseudo): WBPaper00003754
- ugt-50 (Putative UDP-glucuronosyltransferase ugt-50;UDP-glucuronosyltransferase;glucuronosyltransferase): WBPaper00024994
- ncs-1 (Neuronal calcium sensor 1): WBPaper00004666; WBPaper00050713
- del-4 (Amiloride-sensitive sodium channel): WBPaper00053550
- mps-1 (MiRP K channel accessory Subunit): WBPaper00005801
- olrn-1 (G_PROTEIN_RECEP_F1_2 domain-containing protein): WBPaper00031175 | enriched, WBPaper00061340
- flp-22 (SPSAKWMRF-amide 3): WBPaper00024197
- unc-30 (Homeobox domain-containing protein;Homeobox protein unc-30): WBPaper00002082; WBPaper00060123
- gpa-3 (Guanine nucleotide-binding protein alpha-3 subunit): WBPaper00002707; WBPaper00060815
- lst-1 (Lateral signaling target 1 protein): uncertain, WBPaper00006194
- nhr-67 (Nuclear hormone receptor family member nhr-67): WBPaper00035106 | enriched, WBPaper00061340
- lin-29 (C2H2-type domain-containing protein;Zinc finger transcription factor lin-29): WBPaper00055982
- plc-1 (1-phosphatidylinositol 4,5-bisphosphate phosphodiesterase epsilon-1;Phosphoinositide phospholipase C): WBPaper00043994
- ets-5 (ETS domain-containing protein;ETS domain-containing transcription factor ets-5): WBPaper00050780 | enriched, WBPaper00061340
- mapk-15 (Mitogen-activated protein kinase 15): WBPaper00051560; WBPaper00053550 | enriched, WBPaper00061340
- odr-4 (Odorant response abnormal protein 4): WBPaper00003063; WBPaper00044965 | enriched, WBPaper00061340
- npr-5 (G-protein coupled receptors family 1 profile domain-containing protein): WBPaper00033064
- dyf-3 (Clusterin-associated protein 1 homolog): WBPaper00024960 | enriched, WBPaper00061340
- hlh-29 (BHLH domain-containing protein): WBPaper00029063
- dkf-2 (Serine/threonine-protein kinase dkf-2): WBPaper00035080
- gcy-15 (Receptor-type guanylate cyclase gcy-15): WBPaper00027174 | enriched, WBPaper00061340
- ntc-1 (Nematocin): uncertain, WBPaper00041683
- tph-1 (Biopterin-dependent aromatic amino acid hydroxylase family profile domain-containing protein): WBPaper00060815 | uncertain, WBPaper00036167
- madd-4 (Protein madd-4): uncertain, WBPaper00040335
- npr-10 (G-protein coupled receptors family 1 profile domain-containing protein): WBPaper00061871
- capa-1 (LYMARV-amide): WBPaper00059641 | enriched, WBPaper00061340
- flp-6 (QQDSEVEREMM): WBPaper00024197

Genes expressed here: WBPaper00024994 | enriched, WBPaper00061340 (6):
- K07C11.10 (BBSome-interacting protein 1)
- dyf-11 (TRAF3-interacting protein 1)
- cank-26 (Cilia- and flagella-associated protein 157)
- nphp-4 (uncharacterized protein)
- nphp-1 (Nephrocystin-1-like protein)
- Y55D5A.1 (Mediator complex subunit 8)

Genes expressed here: WBPaper00053510 (4):
srh-71 srt-27 srv-1 srw-119

Genes expressed here: WBPaper00060123 (17):
- ceh-100 (Homeobox domain-containing protein)
- ceh-18 (Homeobox protein ceh-18;POU domain protein)
- ceh-21 (Homeobox protein ceh-21)
- ceh-23 (Homeobox protein ceh-23)
- ceh-30 (Homeobox protein ceh-30)
- ceh-38 (Homeobox protein ceh-38;One cut domain family member)
- ceh-39 (Homeobox protein ceh-39)
- ceh-41 (Homeobox domain-containing protein)
- ceh-48 (One cut domain family member)
- ceh-54 (Homeobox domain-containing protein)
- ceh-74 (Homeobox domain-containing protein)
- ceh-82 (Homeobox domain-containing protein)
- ceh-88 (Homeobox domain-containing protein)
- ceh-89 (Homeodomain-only protein)
- irx-1 (Putative iroquois-class homeodomain protein irx-1)
- pros-1 (Homeobox protein prospero homolog 1)
- zfh-2 (Zinc Finger and Homeobox;Zinc finger homeobox protein 4;Zinc finger protein)

Genes expressed here: WBPaper00060123 | enriched, WBPaper00061340 (4):
- ceh-57 (Homeobox domain-containing protein)
- ceh-58 (Homeobox domain-containing protein)
- ceh-37 (Homeobox domain-containing protein;Homeobox protein ceh-37)
- ceh-44 (Homeobox protein cut-like ceh-44)

Genes expressed here: enriched, WBPaper00061340 (473):
par-5, sphr-1, meic-1, C48B4.3, osm-5, ech-7, E02A10.3, mfb-1, Y17G7B.22, nspd-3, cpg-4, F48E3.6, Y48G1C.6, B0250.18, tag-4, dyf-13, sdz-26, tub-1, Y41C4A.22, F47G4.5, T22D1.5, melo-1, nssp-63, srg-7, rsp-2,
C17E4.19, K02B12.2, D1046.4, dzpr-1, Y38H6A.5, Y17G9B.2, cfap-20, daf-7, R13H4.7, Y102A11A.9, cyp-13A1, tmem-107, oac-14, pnc-2, F29A7.4, che-2, fbxa-81, R01H2.8, Y41C4A.7, igcm-1, T19D12.6, srlf-9, fbxa-115, mksr-2, gpa-2,
ifta-1, fbxc-53, tbc-7, H13N06.7, F18A11.5, ZK792.7, cpn-1, rfip-1, cdap-2, C39D10.5, F54C1.6, B0281.6, F23A7.3, ife-1, nrsn-1, bbs-2, ccep-135, Y53G8AM.4, ace-2, efn-4, F33E2.5, Y45F10D.15, R01E6.7, tpan-1, Y73F8A.5,
nhr-272, snf-1, cwp-2, nape-2, T06G6.3, ast-1, vps-13D, gst-31, C39B10.5, C17E4.2, cat-6, ilys-1, C27A2.8, T28F3.5, fkh-8, T02G5.3, nlp-55, glb-19, ZC132.11, rpi-2, gst-39, Y39E4B.10, C35D10.12, nud-1, dyf-19,
F55A4.3, T22B7.4, F46C5.9, Y56A3A.30, nhr-213, M01G12.7, sri-51, sre-14, C04A11.2, tppp-1, fbxb-106, dyf-1, nssp-1, znf-474, glb-25, osm-12, K10D6.4, rab-28, crtc-1, C28G1.2, fbxb-69, ensa-1, F08G5.3, ptp-8, F18E9.1,
sto-1, cert-1, del-2, M03A8.3, F35C11.4, F53G12.4, dyf-18, aqp-12, Y51B9A.6, kqt-3, cfim-1, soc-2, npax-1, syd-9, srp-6, F26G1.2, ift-139, ptp-1, ifta-2, ZC373.5, F28A12.10, F26G5.1, egl-21, met-1, dyf-17,
pghm-1, sri-47, K08F8.7, acl-11, osta-3, cla-1, C40A11.4, mab-21, dylt-2, dgn-1, W04C9.6, mks-3, fmi-1, nhr-258, chd-7, rip-1, F08F1.9, srr-4, F21D12.3, F26E4.3, F25H9.2, T14B1.1, sea-2, nssp-57, F59B10.2,
ces-1, C55A6.3, hot-2, tkr-3, hsp-16.48, F09E10.5, C23G10.10, K06H7.1, T05C12.8, C33A12.4, arl-3, Y6B3B.1, K02F6.5, F59G1.4, dyf-6, T15B7.15, tps-2, C35E7.11, bbs-5, trx-4, nssp-24, nssp-36, Y113G7A.14, R07B7.2, mks-1,
cutl-29, dyf-5, rpi-1, C38C5.1, rund-1, cdkl-1, del-3, F46F2.5, let-413, wdr-60, F13E6.2, nhr-188, dyf-7, xbx-3, str-30, xbx-1, nhr-124, fbxb-44, odr-7, C06E2.1, daf-3, ethe-1, sbt-1, bbs-4, K12H6.12,
bbs-8, nhr-138, W04A4.6, M01D1.12, T21B4.15, F32B4.1, jbts-14, ceph-41, ift-74, drd-1, F01E11.3, C08F1.10, C17H11.2, ZK813.5, C30H6.12, tmem-231, F08C6.5, ist-1, F46H5.5, mec-2, bbs-9, C50B8.4, arrd-1, klp-13, lgc-20,
W04A8.3, K05F6.14, uba-1, cutl-26, ZK121.2, his-35, eif-2Bbeta, his-67, fbxb-19, cutl-24, W05F2.7, C34F6.9, bas-1, cog-1, aexr-3, R07B7.6, tyra-3, F54G2.1, oac-29, ttm-5, nssp-67, inpp-1, C17E4.1, tmem-218, mks-6,
F48E3.9, nlp-81, flp-27, clec-161, egl-6, arl-13, ZC13.2, dro-1, K02F6.8, fut-6, gcy-11, kcnl-1, cki-1, arl-6, npr-14, pch-2, srab-1, sesn-1, H41C03.3, H06I04.5, F44E5.5, hyl-1, C54G6.2, Y52B11A.3, ssr-2,
ptb-1, cav-1, anoh-1, C43H6.6, T01D3.3, C46C11.4, fbxb-70, dnc-4, T05G5.5, unc-83, T01B10.5, nekl-1, asp-13, let-765, hsp-90, F13E9.11, tmem-138, C01G5.25, F13H10.9, C14A11.5, daf-41, C40A11.6, F41E7.9, cdh-12, ZK682.7,
pdl-1, maph-9, zchc-1A, tcl-2, hlh-14, B0222.1, B0228.1, F38B7.10, daf-19, cal-8, Y17G9B.11, T24B8.7, pde-6, acd-4, osm-1, hmg-11, lron-4, ver-3, cnnm-1, xbx-4, cka-2, guk-1, T23F2.5, tba-5, fbxa-206,
F53B1.3, mnr-1, fbxb-45, C08F1.6, R05G6.5, Y17D7B.10, T10B10.8, F55D12.1, C26G2.2, eva-1, catp-6, lelo-3, glb-12, ral-1, C17B7.9, che-13, rgs-3, lntl-1, trpa-1, W10G6.6, cls-1, ZK856.14, tmem-17, daf-10, rnp-9,
F42G2.5, D1053.3, T18D3.5, eri-6, egl-46, chd-3, famh-161, F09G2.8, unc-33, F44G4.7, wac-1.1, nssp-81, cfap-36, rbm-39, wdr-31, fer-1, T03F6.9, che-10, mks-2, R07E5.17, C27A2.7, F33A8.7, T02E9.5, gasr-8, C44B11.1,
magu-2, trpp-11, Y71F9AL.6, dhhc-11, srt-42, C42D4.18, K10C9.1, F47E1.4, cey-4, fbxb-100, fbxb-114, Y22D7AL.4, aex-6, oma-1, sri-48, fbxc-20, npp-26, glb-18, catp-8, hlh-3, fbxb-18, F44E5.4, irld-11, ceh-90, daf-16,
Y38H6C.24, mksr-1, F58B4.6, W10D9.1, erl-1, talp-3, his-40, dyf-2, Y53G8AL.1, col-71, amx-1, bbs-1, pqn-73, Y57G11B.6, pud-3, che-11, W09H1.1, dmsr-2, nhr-100, hum-2, glna-3, C18D11.7, F09E5.12, F28D1.6, dmsr-3,
fbxb-107, ift-20, arrd-6, C03C10.5, K04F10.2, M04F3.5, marc-5, gtnt-10, cdh-8, ZK1128.7, fbl-1, ccep-290, Y47G6A.15, irk-2, egl-43, C35E7.2, H10D18.1, E01G4.6, tctn-1, ift-81, taf-5, F49H12.3, mks-5

Further genes annotated to more specific terms (4):
arr-1, hda-4, pam-1, pkc-2

Structure: ASGR
one member of Amphid neurons, single ciliated endings, probably chemo-sensory; project into ring via commissure from ventral ganglion, make diverse synaptic connections in ring neuropil
Identifier: WBbt:0003891
Parent terms: is a lateral ganglion right neuron; is a ASG; is a head neuron; is a embryonic cell; part of amphid right sensillum
Child terms with annotated genes: amphid process (5)
